Disease: cerebellar ataxia, impaired intellectual development, and dysequilibrium syndrome 1
Species: Xenopus tropicalis
Database: Alliance of Genome Resources disease annotations
Description: A cerebellar ataxia, impaired intellectual development, and dysequilibrium syndrome that has material basis in homozygous or compound heterozygous mutation in the VLDLR gene, which encodes the very low density lipoprotein receptor, on chromosome 9p24.2.
Identifier: DOID:0070556
Synonyms: CAMRQ1; CAMRQ syndrome 1; cerebellar ataxia and mental retardation with or without quadrupedal locomotion 1; CEREBELLAR ATAXIA, INTELLECTUAL DISABILITY, AND DYSEQUILIBRIUM SYNDROME 1; cerebellar ataxia, mental retardation, and disequilibrium syndrome 1; cerebellar ataxia, mental retardation, and dysequilibrium syndrome 1
Parent terms: is a cerebellar ataxia, impaired intellectual development, and dysequilibrium syndrome
Evidence codes: IEA electronic annotation

Associated genes (1):
- vldlr (very low density lipoprotein receptor): implicated via orthology, IEA based on VLDLR (Hsa)
